GOBP_NON_PROTEINOGENIC_AMINO_ACID_METABOLIC_PROCESS
Mus musculus, MSigDB 2026.2.Mm, GO biological process

non-proteinogenic amino acid metabolic process

Exact source: GO:0170041

Members (56):
Abat, Adi1, Ahcy, Ahcyl1, Ahcyl2, Aldh18a1, Aldh4a1, Aldh5a1, Aldh6a1, Apip, Ass1, Atp2b4, Azin2, Blmh, Bphl, Cad, Cbs, Cps1, Crtap, Cth, Dao, Ddo, Dpep1, Dpyd, Dpys,
Egln2, Enoph1, Ero1a, Ero1b, Gabrb3, Gad1, Gad2, Gnmt, Got2, Hnf4a, Hoga1, Mars1, Mmut, Mpst, Mri1, Mtap, Mthfd1, Mthfr, Mtr, Mtrr, Nox4, Oaz1, Otc, P4ha1, P4ha2,
P4hb, Prdx4, Prodh2, Slc25a2, Srr, Upb1
